Set: SF767
Species: Homo sapiens
Database: Harmonizome dataset DepMap CRISPR Gene Dependency
Description: Cervical Squamous Cell Carcinoma cell line (Cancer Dependency Map)
Link: https://depmap.org/portal/cell_line/ACH-000490
Set type: cell line
Association: gene-cell line associations by sensitivity of cell line to gene knockdown
Measurement: relative cell proliferation

Genes (442):
E2F2 RND3 PBLD PRKCH MOSPD2 ELMO3 EFNA1 MYO10 DHRS3 ANAPC16 RARG NIBAN2 ARID4A UBE3A SLC39A6 UNC5B ALDH1B1 FCER1G MTFR1 SLC35A3 ZER1 IQGAP1 OR5I1 ARHGAP5 ZC3H12A
TRMT1 LLGL2 DLG3 TTLL6 SVIL KCTD1 ZNF283 STARD3 NRGN SEC23B CNP H2AP SLC27A4 MICAL3 MYF6 PTPRS ANK3 EEA1 NR0B2 PIGQ CFAP126 ARPC1A ERAP1 ERBIN ITGA3
CD151 COBLL1 SNX17 IRF2BPL SNAI2 PRDM8 SACK1H COMTD1 SSR1 MCFD2 HCRTR2 SLC5A4 PANX2 SYN1 ATP6V1G2 HMHB1 SMAD6 MLN CAMK2G MYBL1 ZBTB3 GEN1 NR1H3 UBXN2B ARMC3
MCPH1 MYOZ1 NKX6-1 CORT SEC31A LRRC1 GPR45 CORO2A AGTR1 TP63 LIN28A ZSWIM4 PRAMEF1 CTXN3 C15orf62 PCDHB1 DYNC1LI2 PODXL2 PIP5KL1 TRPC1 TMEM270 JAG2 PAOX RIF1 ERBB3
SGSM2 KIAA1549L SLC22A7 LIMS2 MIDN ALKBH6 PRTG POC5 GALNT12 CLOCK TTC28 SRL CSF1 SOWAHA XPNPEP3 DDIT4 MATK RAB31 IMPA2 MSS51 UCP3 PCDHA1 FBXL19 TRDN CASKIN2
RNF125 SSR2 RHBDL3 UNC45A TRNP1 CLN6 GSK3B MAP6D1 DYNLRB2 TRMT13 SLC68A1 TMEM59L ACKR2 SYCN SP7 NCAM2 TMIGD1 BHLHE22 ZC3H10 IFRD2 PIGY ANXA7 PGAP1 DCAF15 AZIN2
FBXO32 CDCA2 TSPO2 FLYWCH2 RNF135 CLPTM1 FGR CEP57L1 CCDC142 TTC24 REXO2 HSPA13 TTC39C MYL12B KRT34 SPNS1 SRC VAMP5 WIPF3 OSTF1 B3GAT3 EPB41L4B ZBED2 DIXDC1 NRARP
SFXN3 NPC1 ZNF442 ITGB1 CHST8 ZNF527 BCAR3 ERI1 INSRR P2RY1 SLC30A2 ZNF341 CLTB MYO16 OPTN PRPSAP2 SETD5 GANAB NKX2-1 BMAL1 VWA5A FHL5 PHETA1 DCSTAMP EIF4ENIF1
DEF6 NTRK2 CEBPD PLA2G5 CBLN3 RBM41 HLA-B PIGU FAM163A PAG1 SLC29A3 WAPL RAD50 AGBL4 PGAM2 PLA2G12B APOH DMRTB1 TEC C16orf90 RAB8A EMC9 ADH6 MYO1B PRKCSH
IFIT3 FLCN HPCAL4 SKIC2 UBP1 ALDH9A1 MAT1A TIMM17A AP4B1 PRG3 FEM1A HOXD4 UMODL1 FAM13C CEP44 SNTA1 H2BC7 PDZK1IP1 EXT2 KCNN4 OMG COPRS QRICH1 M1AP POU3F1
FLT1 CDC14B C1QTNF4 CDK5RAP3 DES DEFB116 CYP7A1 FBXO11 HADH FOSL2 MOGS ANAPC7 FOXB1 SUB1 GLIPR1L2 BEST1 CDR2 ZNF213 REEP2 BLZF1 FBXO16 SSR3 GSK3A DNAJC13 DUSP14
STYXL2 TIPE2 ASIC1 PAX9 UBE2D4 SLC8A1 AP3M1 MAL ERBB2 JTB EOLA2 SSNA1 HOXA9 TSLIG2 MCTP1 ASB11 NCOA2 GPR137C TXNDC9 SPTAN1 TOMM70 LEMD2 B3GALT6 TP53TG5 SYNPO2L
GALP ZNF318 MADD ANXA4 TFAP4 DYNC2I2 ATG4A LMAN1 FAM107A TASOR2 CACHD1 OR7G3 ASB3 HLTF DNAJB12 PIGK PRRT4 CERS1 GOLGA8N REG1B RUNDC1 GAREM1 EXTL3 FAM193A DOCK5
CYP4B1 NPHS2 TTC36 CACNA2D3 KICS2 CHMP1A ARHGAP23 MARK2 SACK1D PITRM1 ERI3 KRTAP5-2 TRMT6 HSD17B4 RTP3 COMMD9 PRR32 TMA7 RSRC2 BEND3 EHMT2 RBM15 ARMC5 UBE2V2 WASF2
TMEM216 MBTD1 USB1 DNAH3 DHRS11 PUS3 HEMK1 CLU ZNF563 F3 LCE3E ADAMTS4 EPG5 CSDE1 PEAK1 CBX1 ANXA9 OR6S1 PNPLA4 LANCL3 LHX5 NFKBIA KCTD4 SLC39A10 CEACAM8
SKIDA1 OR1K1 WWC2 UPK3A TSC2 NUMBL DACT3 VASP MYLK TMC1 TBL1XR1 BCAR1 USP44 RTKN2 MTCH2 PTPRZ1 SPNS3 IP6K3 VTA1 UBE3D PFDN4 ZMYM2 MATR3 VDR GNG10
TRMT61A RTN4R ELF5 SEPTIN5 ALG6 OR6C68 TSPYL6 FIS1 CEP85 PHYH ILK P2RX1 ZCCHC7 SRCIN1 OR10K1 SLC22A23 KXD1 BECN1 ALG8 KRTAP19-3 H4C6 FLII CCDC6 GATAD2A TRIM43
TNPO1 SLC25A42 CD96 HINT2 VPS35L CABLES1 CCSER1 ZFP36L2 SERAC1 ECHDC2 SLC25A26 HNRNPA0 WDR89 HGSNAT TCTN2 TAF9B UBAP2
